GO term: aldehyde dehydrogenase [NAD(P)+] activity
Species: Macaca mulatta
Database: Gene Ontology annotations
Description: Catalysis of the reaction: an aldehyde + NAD(P)+ + H2O = an acid + NAD(P)H + H+.
Identifier: GO:0004030
Parent terms: is a oxidoreductase activity, acting on the aldehyde or oxo group of donors, NAD or NADP as acceptor
Child terms with annotated genes: aldehyde dehydrogenase (NAD+) activity (24); L-aminoadipate-semialdehyde dehydrogenase [NAD(P)+] activity (1); aldehyde dehydrogenase (NADP+) activity (1)
Aspect: molecular function
Evidence codes: IEA electronic annotation

Genes annotated directly (2):
- ALDH3A1 (aldehyde dehydrogenase 3 family member A1): enables, IEA
- ALDH1A3 (aldehyde dehydrogenase 1 family member A3): enables, IEA

Further genes annotated to more specific terms (23):
ACAD10, ADH4, ADH5, AKR1B1, AKR1C1, ALDH16A1, ALDH1A1, ALDH1A2, ALDH1B1, ALDH1L1, ALDH1L2, ALDH2, ALDH3A2, ALDH3B1, ALDH3B2, ALDH4A1, ALDH5A1, ALDH7A1, ALDH9A1, LOC106996453, LOC711440, RDH11, TAS1R2
